Organism: Homo sapiens
Source: Enrichr library Jensen TISSUES
Set type: genes or proteins expressed in a tissue or cell type
Resource: http://tissues.jensenlab.org/

Genes (16):
SCN10A TBXAS1 SMUG1 PLAT CBY3 TSPAN33 CREB3L2 AAAS TSPAN31 ZC3H12D BLOC1S2 HSD17B3 POU3F1 CD34 MIR4295 NF1

Gene list: Groin
